microRNA set: C17orf77
Species: Homo sapiens
Database: miEAA, miRTarBase mature

microRNAs (13):
- hsa-miR-148b-3p
- hsa-miR-3133
- hsa-miR-3613-3p
- hsa-miR-5003-3p
- hsa-miR-548ae-3p
- hsa-miR-548ah-3p
- hsa-miR-548aj-3p
- hsa-miR-548am-3p
- hsa-miR-548aq-3p
- hsa-miR-548b-3p
- hsa-miR-548j-3p
- hsa-miR-548x-3p
- hsa-miR-5582-3p
